Gene group: Irre cell recognition module cell adhesion molecules (IRM)
Species: Drosophila melanogaster
Database: FlyBase gene groups
Identifier: FBgg0001644
Parent terms: subgroup of Transmembrane receptors (TM-R)

Members (4):
- sns (sticks and stones)
- rst (roughest)
- hbs (hibris)
- kirre (kin of irre)
